Phenotype: decreased interleukin-6 secretion
Species: Rattus norvegicus
Database: Rat Genome Database, Mammalian Phenotype annotations
Description: reduction in the production or release of a cytokine that stimulates the growth and differentiation of B-cells and is also a growth factor for hybridomas and plasmacytomas, and is produced by many different cells including T-cells, monocytes and fibroblasts
Identifier: MP:0008706
Synonyms: decreased B cell stimulatory factor-2 secretion; decreased B-cell differentiation factor secretion; decreased B-cell differentiation factor-2 secretion; decreased B-cell stimulatory factor 2 secretion; decreased B-cell stimulatory factor-2 secretion; decreased BSF-2 secretion
Parent terms: is a abnormal interleukin-6 secretion

Genes whose perturbation gives this phenotype (1):
- Dpp4 (dipeptidylpeptidase 4): PMID:19327106
